Set: CLCNKA IDG ionchannel ARCHS4 coexpression
Species: Homo sapiens
Database: Enrichr library ARCHS4 IDG Coexp
Set type: genes whose expression correlates most with the named gene across public RNA-seq samples
Resource: http://amp.pharm.mssm.edu/archs4

Genes (299):
ABCB9, AC004754.3, AC005014.5, AC008280.1, AC104131.1, AC125634.1, ACSM1, ACSM2B, ADCK5, ADCY2, ADGRA3, AGPAT1, AGXT2, AL049829.1, ALDH4A1, ALS2CL, AMHR2, ANGEL1, ANKH, ANKMY2, ANKRD20A18P, ANKRD6, APPL1, AQP2, ARFGAP1,
ARMC12, ASPDH, ASS1, ATG4B, ATP6V0A4, ATP6V1B1, ATPSCKMT, ATXN7L2, BHMT, BORCS5, BTNL2, C2orf42, CALHM2, CAMSAP3, CASTOR1, CCDC74BP1, CDH16, CERS6, CFI, CGNL1, CHD1L, CITED1, CLCN3, CLCNKB, CLEC18A,
CLEC18B, CLEC18C, CLEC4M, CLN3, CLPX, CORO2A, COX6A1P3, CPNE5, CTB-50L17.10, CTC-441N14.4, CTD-2545M3.6, CTF1, CTXN3, CUBN, CYP4F29P, CYS1, CYTH3, DAO, DDX24, DECR2, DEFB1, DENND4B, DERL1, DET1, DHX29,
DMRT2, DUSP15, DUX4L17, EFNB1, EMX1, ENO1P4, EPGN, ERC1, ETNK2, EXOC1, EXOC3L4, F8, FAM153B, FAM156A, FAM209B, FAM217A, FATE1, FBXL7, FBXO28, FBXO41, FERP1, FGF1, FLYWCH1, FOXI1, FXYD2,
FXYD4, FYN, FYTTD1P1, GBE1, GDPD3, GLUD2, GLYAT, GMPR, GOLGA6B, GOLGA6L9, GPR37, GPX3, GZF1, HAO2, HERC2P2, HEXD, HOXD8, HSD11B2, IGSF3, IL11RA, ILF2P1, IMPA1, INHA, INSRR, INTS6L,
IQCE, ISOC2, ISYNA1, JCAD, JMJD4, JMJD7, KAT2A, KCNIP3, KCNJ1, KCNJ16, KDM4D, KDM5D, KHK, KHSRPP1, KIAA1210, KIF12, KIF2C, KL, KLHL32, KRT18P29, LINC03124, LRPPRC, MAGEC3, MANSC1, MAP2K5,
MAP3K4, MARCHF11, MCCD1, MICAL3, MIOX, MIS12, MNMIP1, MRPL28, MT1G, MT1H, MTARC2, MTND1P22, MTND2P31, MTND4P35, NAT8, NBR1, NFRKB, NFS1, NPBWR1, NPC1, NPHS1, NPHS2, NUP155, OGDHL, OR4F3,
OR7E104P, P4HTM, PAX2, PDK3, PDZK1IP1, PGAM1P2, PHF21A, PHF8, PI4K2A, PIDD1, PIGT, PITRM1, PKHD1, PLD2, PMPCAP1, PNKD, PPM1M, PRND, PRNP, PRODH2, PROS1, PRPF38A, PRRC2B, PRSS53, PTH1R,
RAB40C, RBP5, RFNG, RILP, RNF17, RP1-130H16.18, RP1-206D15.5, RP11-368J21.3, RP11-384C12.1, RP11-392E22.5, RP11-392E22.9, RP11-403F21.4, RP11-452G18.1, RP11-550I24.3, RP11-736N17.11, RP13-228J13.5, RP5-837I24.1, RPL26, RPL29P14, RPL29P2, RPL31P52, RRN3P1, RXRB, SCNN1G, SEMA4B,
SERPINA5, SERPINF1, SKIC3, SLC12A1, SLC12A3, SLC13A2, SLC13A3, SLC17A1, SLC17A3, SLC22A12, SLC22A13, SLC22A2, SLC22A6, SLC22A8, SLC25A1P5, SLC25A27, SLC29A2, SLC34A1, SLC34A3, SLC38A10, SLC41A3, SLC47A2, SLC4A9, SLC5A10, SLC5A12,
SLC6A13, SMPD4P1, SMYD2, SNTA1, SPAM1, SPATA31A5, SPSB3, STK33P1, SUSD3, TADA2B, TBC1D10A, TCP10L, TET1P1, TEX264, THAP12P7, THNSL1, TINAG, TJP2, TLE2, TMCO6, TMEM174, TMEM213, TMEM26, TMEM52B, TMEM72,
TOE1, TOGARAM1, TRAPPC9, TSC2, TSPEAR, TTLL12, TUBB8P6, TYRO3, UBA1, UGT1A9, UGT2B7, UMOD, USP17L2, USP6NL, VCL, ZBTB49, ZFYVE21, ZNF212, ZNF436, ZNF616, ZNF648, ZNF707, ZNF875, ZPBP
